microRNA set: LTA4H
Species: Homo sapiens
Database: miEAA, miRTarBase mature

microRNAs (6):
- hsa-let-7a-5p
- hsa-let-7b-5p
- hsa-let-7c-5p
- hsa-miR-124-3p
- hsa-miR-125b-5p
- hsa-miR-26b-5p
